Structure: PCCR
Species: Caenorhabditis elegans
Database: Alliance of Genome Resources curated wild-type expression
Description: Sensory neuron of postcloacal sensilla in male
Identifier: WBbt:0004403
Parent terms: is a PCC; part of cloacal ganglion; part of postcloacal sensillum right

Genes expressed here (2):
- cho-1 (High-affinity choline transporter 1): (Nematoda Life Stage, in situ reporter) PMID:26705699
- unc-17 (Vesicular acetylcholine transporter unc-17): (Nematoda Life Stage, in situ reporter) PMID:26705699; (Nematoda Life Stage, in situ reporter) PMID:11747813
